Organism: Homo sapiens
Source: Harmonizome dataset COMPARTMENTS Curated Protein Localization Evidence Scores
Set type: cellular component
Association: protein-cellular component associations by integrating evidence from manual literature curation
Measurement: association by literature curation

Genes (2):
MAT2B, MAT2A

Set: methionine adenosyltransferase complex
A multimeric enzyme complex composed of variable numbers of catalytic alpha subunits, and noncatalytic beta subunits. The beta subunits are believed to have a regulatory function. The enzyme complex catalyzes the synthesis of S-adenosylmethionine (AdoMet), which is the major methyl group donor, participating in the methylation of proteins, DNA, RNA, phospholipids, and other small molecules. (Gene Ontology, GO_0048269)
